GO term: Golgi localization
Species: Caenorhabditis elegans
Database: Gene Ontology annotations
Description: Any process in which the Golgi is transported to, and/or maintained in, a specific location within the cell.
Identifier: GO:0051645
Synonyms: establishment and maintenance of Golgi localization; Golgi apparatus localization; Golgi body localization; Golgi localisation
Parent terms: is a organelle localization
Child terms with annotated genes: maintenance of Golgi location (1)
Aspect: biological process
Evidence codes: IBA biological aspect of ancestor

Genes annotated directly (1):
- copd-1 (putative coatomer subunit delta): involved in, IBA

Further genes annotated to more specific terms (1):
C54G6.2
